VIP1 binding targets
Arabidopsis thaliana, Plant Cistrome DAP-seq (O'Malley et al. 2016)

Family: bZIP
Product: VIRE2-interacting protein 1
GEO sample: GSM1925790
Assay: DAP-seq on PCR-amplified, unmethylated leaf genomic DNA
Peaks: 436
Target rule: peak summit from 1,000 bp upstream to 200 bp downstream of the gene start

Genes with a peak near their start (155):
ABCG25, ABCI11, ABCI18, AGL23, AGL28, AGL41, AGL86, AGP1, AGP12, AGP21, ALS3, ANK6, AT1G02816, AT1G03020, AT1G03022, AT1G10390, AT1G11380, AT1G12600, AT1G16290, AT1G22680, AT1G22690, AT1G22882, AT1G26790, AT1G26795, AT1G30690,
AT1G31370, AT1G54215, AT1G70220, AT1G72140, AT1G72790, AT1G76400, AT1G76405, AT1G76620, AT1G77525, AT2G01023, AT2G01820, AT2G08986, AT2G16586, AT2G17785, AT2G36370, AT2G40250, AT2G41170, AT2G43150, AT2G46490, AT2G47780, AT3G02880, AT3G03847, AT3G04732, AT3G06435, AT3G07070,
AT3G41979, AT3G55700, AT3G58640, AT3G58795, AT3G60470, AT3G62310, AT3G62422, AT4G08949, AT4G16970, AT4G20250, AT4G22350, AT4G22360, AT4G24050, AT4G24100, AT4G27850, AT4G31408, AT4G31410, AT4G32080, AT4G33390, AT5G02660, AT5G03660, AT5G10340, AT5G22550, AT5G23460, AT5G23535,
AT5G26010, AT5G27330, AT5G27340, AT5G40340, AT5G44310, AT5G44770, AT5G47020, AT5G51900, AT5G52280, AT5G53270, AT5G56590, AT5G58400, AT5G61220, AT5G61228, AT5G61997, AT5G64910, AT5G65900, AT5G66052, ATN, ATU2AF35A, BPS2, BRG3, BSK3, BZIP34, BZIP53,
BZIP61, Cand1, CRCK2, CXE18, CYP705A19, CYP705A32, CYP710A4, CYP84A4, DUO1, EMB975, ENOC, EXL2, EXLA1, FAO3, FLA9, GAPCP-2, GAUT2, GBF1, GBF2, GDU1, IAA16, LAX2, LCBK2, LGT8, LGT9,
MAP18, MCA1, MIR822, MKK6, MLP329, MVD1, MYB70, NRT2.3, PA2, PAA2, PCAP1, PDV1, PIRL4, PLP4, PSK3, RAB8C, RABA1f, RAN1, RIC3, SAUR26, SPL12, TOM2A, TPL, TPS7, TUB7,
UBC22, UBC36, UGT73C7, WRKY35, YLMG2
